integral
Homo sapiens, Harmonizome dataset GeneRIF Biological Term Annotations

Set type: biological term
Association: gene-biological term associations from literature-supported statements describing functions of genes
Measurement: association by literature curation

Genes (200):
ADAM12, ADCY8, ADIPOR1, ADIPOR2, ADRB2, AFF1, AGPAT3, AGTRAP, AHR, AICDA, APC, APP, ARF6, ARL6IP1, ASB11, ATL1, ATM, AVP, BACE2, BCAP31, BCL2, BGN, BMP15, BMP7, BSCL2,
C3AR1, CAV1, CAV2, CD1D, CD34, CD44, CD46, CDKN1A, CFTR, CLDN4, CLEC6A, CLIC1, CLIC4, CNGA1, CREBBP, CYBA, CYBB, CYGB, DEFA5, DEFB4A, DGCR8, DMD, DYSF, EDN1, EEF1A1,
EGFR, ELP5, ELP6, EMD, ENPEP, ERBB2, ERBB3, ESR1, EZH2, FASLG, FGF2, FGFR3, FST, GAPDH, GATA1, GATA3, GDF9, GEMIN8, GREM1, GSS, HACD2, HDAC1, HMGB1, IL1B, IL3RA,
IL6, INS, IPMK, IRAK4, IRF3, IRF7, JAM3, JDP2, KDM1A, KISS1, KMT2C, KMT2D, KPNA2, KPNB1, KRIT1, LBR, LMTK2, LNPEP, LRIG1, MAFK, MAL, MAP3K1, MAPK8, MAVS, MIF,
MIR146A, MME, MMP1, MMP26, MTOR, MYC, MYD88, NAMPT, NELFA, NELFB, NELFCD, NELFE, NFE2L2, NFKB2, NFX1, NLGN2, NOG, NOX3, NPLOC4, NSMCE2, OGFR, OPA3, P2RY1, P2RY12, PAK1,
PALLD, PAQR8, PARK7, PDPK1, PEA15, PER1, PI4KB, PITPNC1, PKD2, PLCB3, PLOD2, PLPP6, PLSCR1, PMEL, PNPT1, PPARG, PPM1D, PPP1R10, PROX1, PRSS36, PSMG1, PTEN, PTX3, RBFOX2, RECQL,
RECQL4, RELA, RHOA, RIGI, ROBO1, ROMO1, SAMHD1, SAMSN1, SCN5A, SERPING1, SFMBT1, SFTPC, SIVA1, SLC38A2, SLC39A6, SLIT1, SMARCB1, SMDT1, SMN1, SOD1, SPG11, SPHK1, STAT1, STAT3, STAT5B,
STIM1, SUPT16H, SUPV3L1, SYVN1, TAF1D, TERT, TEX14, TGFB1, TIMP4, TOP2A, TOR1A, TP53, TP63, TRPC1, TRPV4, UFD1, UXT, VCP, VDAC1, VDR, VEGFA, YBX1, YWHAQ, ZEB1, ZKSCAN3
